ATF4 (activating transcription factor 4)
Homo sapiens, ChEA3 tissue library, liver

Content: genes co-expressed with the factor in samples of this tissue

Co-expressed genes (300):
SYNDIG1 JOSD1 BRF2 LL0XNC01-240C2.1 EIF3D EIF3L GZF1 TMSB4XP1 RASL11B MARS1 SF3A3 NRSN2 GPC4 CELF3 CSNK1E CSRNP2 ZNF256 GARS1 ST8SIA2 PANX3 SPRR2D DMRTC1 C22orf23 ILF3 ZCCHC3
TMEM240 AC072052.7 EIF4HP2 TBC1D20 HFM1 ACTR1A YIPF2 CACNA1I EIF2S2 PRRT1 CCDC178 LEF1 DMP1 BRD1 RP11-304F15.5 CDRT15P2 SLC3A2 AC079741.2 KCTD2 PITX3 PHF5A RPS6 PTX4 SMAD6 WFIKKN2
PABPC4 IBSP ALX4 ISM1 MTHFD2 LAMP5 XRCC6 TMSB4XP8 ATG13 TPT1 RP4-706A16.3 LRP4 STK24 LHFPL2 RP11-481H12.1 CABCOCO1 ROBO3 ZBED4 CARM1 GGTLC1 GTPBP2 CADPS RPL5P21 IMPDH2 PPRC1
YARS1 OR7E154P RAMACL INSC CCL1 CHMP4B PCSK2 USP32P3 LORICRIN YWHAE SOST RPS23 LDLRAD3 RP11-124G5.2 ZSCAN1 CCNQP3 ATF4P3 ARHGAP1 ZNF416 CH17-164J11.1 LIPI BNIP3P41 OGN SLC1A5 MEPE
RPS17 AC108448.2 RP11-20O24.4 ATN1 AP000349.1 AP000349.2 LMO4 SGCG RPL12P4 B3GNT9 RIMS3 BTNL2 GABRA4 RIPPLY2 VN1R81P UBE2V1P11 GNAS KRTAP6-2 CIMIP2B MICALL1 EIF3B NAPB LCA5 RAC1 PISD
RPL3P13 COL11A2 RP11-627D16.2 ESX1 RPL15 TAB1 H2BW2 SPOCK3 RP11-261B23.1 RRAGC CDK16 HMGA1P5 RP11-700P18.2 CTC-360J11.4 PACSIN2 CCNK RP11-46A10.6 KAZALD1 RP11-146F11.2 GTF2E1 SP7 SOX15 GTPBP1 SART3 APCDD1
C10orf88 HNRNPA1P63 SLC7A1 SNX32 CHST10 ENTREP1 OR4F8P UAP1L1 MPZL1 SPRR2C RP11-494O16.3 RP11-63K6.4 TPT1P6 RP11-152F13.10 DUSP8 PHF21A SLC7A8 BCAS2P1 U51561.1 PSMC3IP CHSY1 CD8B2 RBM22 SLC37A3 KLKP1
TARS1 DCHS2 RP11-357K9.2 AC079325.5 ADM2 RPL5 DDX24 AXIN1 CYTH3 MTND1P22 UBTFL8 CCDC160 ZNF653 MUCL1 ACIN1 GAPDHP52 MAP6 ASH2L VLDLR OPN1LW RPL39P34 RP11-51L5.2 PHF1 ABR C1QTNF4
AC006026.1 VSIG8 CTD-2367A17.1 RCC2 C20orf202 THRAP3 GLRB PI4K2A AARS1 DNAL4 LHFPL1 AC009474.2 TAF5 FIBIN NT5DC2 CTD-2331H12.5 AC092610.12 A4GALT CARS1 AC006195.2 KLK2 SDHDP6 PTPDC1 RP11-75A9.3 RPSAP61
DVL2 MID1IP1 ATP6V1C1 SPMIP5 RP11-419N10.5 DNASE2B RBM15B MAFG AC005363.9 DDX20 CYP4F34P MIEF1 PPT2 RP11-392E22.3 NOLC1 EIF4BP4 RP11-973N13.5 GNB1 C6orf52 AC013403.13 ASTN1 TRIM6 KATNA1 CNR1 PLCG1
CCNJ RPL3P5 DMRTC1B CEMIP2 RP1-140J1.4 SMARCAL1 RP1-159M24.1 DRC11 LYSMD4 RPL7AP10 GGA3 CH17-124M20.1 RPL6 RP11-330M2.3 LDHAL6DP OR1F12P LARP1 OR52B3P IST1 SARS1 DEAF1 PPP2R1A MAP2K2 XPOT NXT1
KRTAP5-5 HNRNPA0 DBIP2 GLMN CASC3 RPL3P4 DCLRE1CP1 HACD1 RPL23AP41 IARS1 CBX6 FUNDC2P4 LRRTM1 TMEM184B LRRC59 USP11 PPIH RP11-458I4.2 RP11-147K6.1 CNN2P9 CYP4F35P PAFAH1B1 CHAC1 FAF2 LRRC3B
